Compound: Kinome_1755
Species: Homo sapiens
Database: DSigDB
Evidence: kinase inhibitor profiling, Roche panel

Targets (2):
- CLK4 (CDC like kinase 4): Ki 10.0 nM
- MAP4K4 (mitogen-activated protein kinase kinase kinase kinase 4): Ki 12.5893 nM
